# phosphatidic acid transfer activity

Organism: Dictyostelium discoideum
Source: Gene Ontology annotations
Aspect: molecular function
Evidence codes: IBA biological aspect of ancestor

Removes a phosphatidic acid from a membrane or a monolayer lipid particle, transports it through the aqueous phase while protected in a hydrophobic pocket, and brings it to an acceptor membrane or lipid particle. Phosphatidic acid refers to a glycophospholipids with, in general, a saturated fatty acid bonded to carbon-1, an unsaturated fatty acid bonded to carbon-2, and a phosphate group bonded to carbon-3.

Genes annotated directly (2):
- DDB_G0292832 (hypothetical protein): enables, IBA
- slmo (slowmo family protein): enables, IBA

Identifier: GO:1990050
Synonyms: intermembrane PA transfer activity; phosphatidic acid carrier activity
Parent terms: is a phospholipid transfer activity
